KIF21A
Homo sapiens, miEAA, miRTarBase mature

microRNAs (20):
- hsa-miR-140-3p
- hsa-miR-1224-3p
- hsa-miR-10b-5p
- hsa-miR-7705
- hsa-miR-186-5p
- hsa-miR-3156-3p
- hsa-miR-145-5p
- hsa-miR-208a-5p
- hsa-miR-3682-3p
- hsa-miR-1260a
- hsa-miR-4446-5p
- hsa-miR-10a-5p
- hsa-miR-1260b
- hsa-miR-5683
- hsa-miR-432-5p
- hsa-miR-195-5p
- hsa-miR-188-3p
- hsa-miR-539-5p
- hsa-miR-1245b-3p
- hsa-miR-208b-5p
